negative regulation of multicellular organismal process
Gallus gallus, Gene Ontology annotations

Any process that stops, prevents, or reduces the frequency, rate or extent of an organismal process, the processes pertinent to the function of an organism above the cellular level; includes the integrated processes of tissues and organs.

Identifier: GO:0051241
Synonyms: down regulation of multicellular organismal process; down-regulation of multicellular organismal process; downregulation of multicellular organismal process
Parent terms: is a negative regulation of biological process; is a regulation of multicellular organismal process
Regulates: negatively regulates multicellular organismal process
Child terms with annotated genes: negative regulation of cytokine production (100); negative regulation of Wnt signaling pathway involved in heart development (1); negative regulation of epithelial cell migration (8); negative regulation of epithelial to mesenchymal transition (23); negative regulation of very-low-density lipoprotein particle remodeling (3); negative regulation of lipoprotein particle clearance (5); negative regulation of muscle hypertrophy (7); negative regulation of muscle adaptation (3); negative regulation of ossification (22); negative regulation of nervous system process (4); negative regulation of gonadotropin secretion (4); negative regulation of tissue remodeling (9); negative regulation of plasma lipoprotein oxidation (1); negative regulation of keratinocyte differentiation (3); negative regulation of vasoconstriction (8); negative regulation of muscle contraction (5); negative regulation of embryonic development (1); negative regulation of photoreceptor cell differentiation (1); negative regulation of organ growth (7); negative regulation of behavior (2); negative regulation of muscle organ development (6); negative regulation of coagulation (18); negative regulation of cell activation (72); negative regulation of corticotropin secretion (1); negative regulation of nervous system development (33); negative regulation of respiratory burst involved in inflammatory response (1); negative regulation of digestive system process (4); negative regulation of cartilage development (16); negative regulation of adiponectin secretion (2); negative regulation of mesenchymal cell proliferation involved in ureter development (1); negative regulation of kidney development (2); negative regulation of branching involved in ureteric bud morphogenesis (1); negative regulation of cold-induced thermogenesis (27); negative regulation of amyloid-beta clearance (2); negative regulation of relaxation of muscle (1); negative regulation of lung ciliated cell differentiation (1); negative regulation of vasculature development (53); negative regulation of stem cell population maintenance (3); negative regulation of lens fiber cell differentiation (4); negative regulation of retina development in camera-type eye (1); negative regulation of embryonic pattern specification (1); negative regulation of bone development (2); negative regulation of renal phosphate excretion (1); negative regulation of blood circulation (5); negative regulation of hemopoiesis (34); negative regulation of adipose tissue development (2); negative regulation of cardiocyte differentiation (7); negative regulation of gonad development (2); negative regulation of determination of dorsal identity (1); negative regulation of ureter smooth muscle cell differentiation (1); negative regulation of mesenchymal cell proliferation involved in lung development (1); negative regulation of steroid hormone secretion (2)
Aspect: biological process
Further genes annotated only to more specific terms: 406
Evidence codes: IEA electronic annotation

Genes annotated directly: involved in, IEA (9):
- PTEN (phosphatase and tensin homolog)
- ITCH (itchy E3 ubiquitin protein ligase)
- CARTPT (CART prepropeptide)
- INHA (inhibin alpha subunit)
- OVOL3 (ovo like zinc finger 3)
- ARG2 (arginase 2)
- DLL1 (delta like canonical Notch ligand 1)
- A0A8V0X885
- ZFPM1 (zinc finger protein, FOG family member 1)
